GO0048554 positive regulation of metalloenzyme activity
Homo sapiens, miEAA, miRWalk GO mature

microRNAs (22):
hsa-miR-100-5p hsa-miR-620 hsa-miR-589-5p hsa-miR-522-3p hsa-miR-34b-5p hsa-miR-26b-5p hsa-miR-124-3p hsa-miR-624-3p hsa-miR-1270 hsa-miR-34c-5p hsa-miR-9-5p hsa-miR-299-3p hsa-miR-320a-3p hsa-miR-506-3p hsa-miR-335-5p hsa-miR-559 hsa-miR-148b-3p hsa-miR-199a-5p hsa-miR-935 hsa-miR-7-5p hsa-miR-122-5p hsa-miR-103a-3p
